sipa1
Homo sapiens, Harmonizome dataset GeneRIF Biological Term Annotations

signal-induced proliferation-associated 1. The product of this gene is a mitogen induced GTPase activating protein (GAP). It exhibits a specific GAP activity for Ras-related regulatory proteins Rap1 and Rap2, but not for Ran or other small GTPases. This protein may also hamper mitogen-induced cell cycle progression when abnormally or prematurely expressed. It is localized to the perinuclear region. Two alternatively spliced variants encoding the same isoform have been characterized to date. [provided by RefSeq, Jul 2008] (NCBI Entrez Gene Database, 6494)

Set type: biological term
Association: gene-biological term associations from literature-supported statements describing functions of genes
Measurement: association by literature curation

Genes (4):
- BRD4 (bromodomain containing 4)
- MMP9 (matrix metallopeptidase 9)
- RRP1B (ribosomal RNA processing 1B)
- SIPA1 (signal-induced proliferation-associated 1)
